Organism: Homo sapiens
Source: Enrichr library NCI-60 Cancer Cell Lines
Set type: genes highly expressed in a cancer cell line relative to other lines
Resource: http://biogps.org/downloads/

Genes (128):
EIF4H, PTGIS, ACTG1, ZNF562, LMNB2, ERBB2, RIOX1, PLCE1, S100A2, MADCAM1, S100A5, CELSR2, CDC14B, ZNF451, NSD3, DAPK1, PML, BICC1, ZNF257, SUGP2, DHRS2, EHD4, MAP3K6, ZNF395, DMTN,
PFDN1, C8ORF60, PSG3, CDK12, NDRG2, BAHD1, MCM9, MYH7B, ZNF770, MATK, NMT1, TSPAN14, TMEM160, SLC25A23, NIPSNAP3B, ZNF137P, RALB, CARD10, UMOD, PCSK2, IGL, TESK1, DUSP8, SLC66A2, MTCL1,
MGA, AP3S1, NF2, DNM1L, KRTAP1-3, GNA11, SLC25A10, CDH6, MRTFA, SYNE1, FADS3, SLC22A2, DBF4B, INPPL1, SFTPD, EPB41L2, LHX1, ZNF177, PGAP3, SIM2, LASP1, H4C2, SLC28A2, CRIP2, APPL1,
GNAI3, STARD3, AHNAK, ADRA1A, LOC728361, FBXO9, PLCB4, ARL6IP4, ABI2, QKI, ZNF430, EZR, MYO1C, MAP3K14, ADNP2, ZNF606, COL18A1, NEURL1, ZNF358, HYAL4, TCL6, ZZEF1, STK11, MGAT5, PLEC,
KRT7, LOC100127972, HCN2, COL4A3, AATF, ZNF43, VPS13A, SFMBT1, TBC1D1, DNM2, ZNF443, TRAM1, DCAF4, PDXK, EDC4, PHF10, ETV2, PALM, ZNF426, CDC42BPB, MAU2, ACD, LOC100288939, GALNT3, ZNF665,
MKI67, SC5D, KAZN

Set: OVCAR3
